# Nasopharyngeal Neoplasms

Organism: Homo sapiens
Source: DisGeNET, all sources
Class: Neoplastic Process

Score 0.3 or more (9):
- TP53 (tumor protein p53)
- MECOM (MDS1 and EVI1 complex locus)
- TNFRSF19 (TNF receptor superfamily member 19)
- CYP2A6 (cytochrome P450 family 2 subfamily A member 6)
- EDNRA (endothelin receptor type A)
- EGFR (epidermal growth factor receptor)
- MMP2 (matrix metallopeptidase 2)
- RASSF2 (Ras association domain family member 2)
- WIF1 (Wnt inhibitory factor 1)

Score 0.1 to 0.3 (16):
CDKN2A, CDKN2B, FGFR2, HLA-A, HLA-B, HRAS, ITGA9, CIITA, MST1R, NRAS, PIK3CA, PALB2, CLPTM1L, CEP128, CDKN2B-AS1, LINC02571

Score below 0.1, mostly text-mined (15):
- ANXA5 (annexin A5)
- BCL2 (BCL2 apoptosis regulator)
- CYP2E1 (cytochrome P450 family 2 subfamily E member 1)
- ERBB2 (erb-b2 receptor tyrosine kinase 2)
- ERCC1 (ERCC excision repair 1, endonuclease non-catalytic subunit)
- FLT4 (fms related receptor tyrosine kinase 4)
- GJA1 (gap junction protein alpha 1)
- HGF (hepatocyte growth factor)
- IL17A (interleukin 17A)
- PFN1 (profilin 1)
- SFRP1 (secreted frizzled related protein 1)
- STAT3 (signal transducer and activator of transcription 3)
- VEGFC (vascular endothelial growth factor C)
- AKR1B10 (aldo-keto reductase family 1 member B10)
- BCL2L12 (BCL2 like 12)

UMLS: C0027439
